Pathway: IRF3-mediated induction of type I IFN
Species: Rattus norvegicus
Database: Reactome, Enrichment Map gene sets
Identifier: 10186119
Note: members projected from human orthologs

Genes (5):
- Dtx4 (deltex E3 ubiquitin ligase 4)
- Irf3 (interferon regulatory factor 3)
- Nlrp4 (NLR family, pyrin domain containing 4)
- Sting1 (stimulator of interferon response cGAMP interactor 1)
- Tbk1 (TANK-binding kinase 1)
